GO term: positive regulation of macromolecule biosynthetic process
Species: Homo sapiens
Database: Gene Ontology annotations
Description: Any process that increases the rate, frequency or extent of the chemical reactions and pathways resulting in the formation of a macromolecule, any molecule of high relative molecular mass, the structure of which essentially comprises the multiple repetition of units derived, actually or conceptually, from molecules of low relative molecular mass.
Identifier: GO:0010557
Parent terms: is a positive regulation of biosynthetic process; is a regulation of macromolecule biosynthetic process; is a positive regulation of macromolecule metabolic process
Regulates: positively regulates macromolecule biosynthetic process
Child terms with annotated genes: positive regulation of glycoprotein biosynthetic process (14); positive regulation of gene expression (1159); positive regulation of MHC class I biosynthetic process (5); positive regulation of MHC class II biosynthetic process (11); positive regulation of glycogen biosynthetic process (16); positive regulation of integrin biosynthetic process (3); positive regulation of hemoglobin biosynthetic process (6); positive regulation of hyaluronan biosynthetic process (4); positive regulation of RNA biosynthetic process (1616); positive regulation of DNA biosynthetic process (44)
Aspect: biological process
Further genes annotated only to more specific terms: 2514
Evidence codes: ISS sequence or structural similarity

Genes annotated directly (1):
- MTPN (myotrophin): involved in, ISS
